Organism: Homo sapiens
Source: Probes & Drugs

Targets (9):
- FFP: biochemical pActivity 4.35
- MAPT (microtubule associated protein tau): biochemical pActivity 5.05
- ALDH1A1 (aldehyde dehydrogenase 1 family member A1): biochemical pActivity 4.85
- CRHR2 (corticotropin releasing hormone receptor 2): biochemical pActivity 4.46
- HSD17B10 (hydroxysteroid 17-beta dehydrogenase 10): biochemical pActivity 5.1
- TGR: biochemical pActivity 4.5
- F2 (coagulation factor II, thrombin): biochemical pActivity 4.2
- CTSB (cathepsin B): biochemical pActivity 5.9
- CRHBP (corticotropin releasing hormone binding protein): biochemical pActivity 4.46

Compound: PD218243
